GO term: positive regulation of cartilage development
Species: Mus musculus
Database: Gene Ontology annotations
Description: Any process that increases the rate, frequency, or extent of cartilage development, the process whose specific outcome is the progression of the cartilage over time, from its formation to the mature structure. Cartilage is a connective tissue dominated by extracellular matrix containing collagen type II and large amounts of proteoglycan, particularly chondroitin sulfate.
Identifier: GO:0061036
Parent terms: is a positive regulation of developmental process; is a positive regulation of multicellular organismal process; is a regulation of cartilage development
Regulates: positively regulates cartilage development
Child terms with annotated genes: positive regulation of chondrocyte differentiation (25)
Aspect: biological process
Evidence codes: IDA direct assay; IEA electronic annotation; IMP mutant phenotype; ISO sequence orthology; ISS sequence or structural similarity

Genes annotated directly (17):
- Mdk (midkine): involved in, IMP PMID:25551381
- Sox9 (SRY (sex determining region Y)-box 9): acts upstream of or within, IDA (positively regulates cartilage development) PMID:19047045 | involved in, IEA; ISO
- Ccn1 (cellular communication network factor 1): acts upstream of or within, IMP PMID:9441684
- Bmp2 (bone morphogenetic protein 2): acts upstream of or within, IDA PMID:10684250; ISO PMID:3201241
- Bmp10 (bone morphogenetic protein 10): involved in, IDA PMID:19956691
- Bmp1 (bone morphogenetic protein 1): acts upstream of or within, ISO PMID:3201241
- Gdf2 (growth differentiation factor 2): involved in, IDA PMID:19956691
- Tapt1 (transmembrane anterior posterior transformation 1): involved in, ISS
- Bmp4 (bone morphogenetic protein 4): acts upstream of or within, ISO PMID:3201241
- Sox6 (SRY (sex determining region Y)-box 6): involved in, ISO
- Smad1 (SMAD family member 1): acts upstream of or within, IDA PMID:19251704
- Sox5 (SRY (sex determining region Y)-box 5): involved in, ISO
- Scx (scleraxis scleraxis bHLH transcription factor): involved in, IMP PMID:10477299
- Wnt5a (WNT family member 5A): acts upstream of or within, IDA PMID:18991062; IMP PMID:18991062
- Zbtb16 (zinc finger and BTB domain containing 16): involved in, ISO
- Bmpr2 (bone morphogenetic protein receptor type 2): involved in, ISS
- Bmpr1b (bone morphogenetic protein receptor, type 1B): involved in, ISS

Further genes annotated to more specific terms (20):
Bmp6, Fgf18, Gdf5, Gdf6, Gli3, Hoxa11, Hoxd11, Loxl2, Mustn1, Pkdcc, Por, Prkg2, Ptger1, Ptger4, Rela, Runx2, Smad3, Smad7, Thrb, Zfp219
